Transcription factor: ZBED6 (zinc finger BED-type containing 6)
Species: Homo sapiens
Database: ChEA3 tissue library, muscle
Content: genes co-expressed with the factor in samples of this tissue

Co-expressed genes (300):
UBR5, DMXL1, BIRC6, ARFGEF1, USP34, RANBP2, ARHGEF12, VCPIP1, PIKFYVE, CHD9, MKLN1, ZNF460, ZNF407, MED13, BRWD1, XRN1, ERCC6L2, NBEAL1, ZNF782, HOOK3, VPS13C, ALMS1, APC, CPLANE1, WDFY3,
RAPGEF6, ATG2B, SPG11, MAP3K2, MYO9A, ATAD2B, GAPVD1, FNIP1, CEP350, ZNF236, GDAP2, RBM15, MLH3, INVS, ZNF805, SPAG9, ZNF417, GPATCH2L, OTULIN, MGA, RICTOR, RALGAPA1, CAMSAP2, ZNF81, CLOCK,
ZNF451, CDK13, RAB11FIP1P1, PHC3, LNPEP, PPP6R3, KMT2C, ICE1, ZNF148, ASH1L, CEP192, DST, BLTP1, AKAP9, MED13L, BDP1, ELK4, SCAF8, LRP6, HELZ, POMK, RP11-176H8.1, ZNF644, SETD2, ANKRD17,
ZBTB20, LTN1, ZNF484, RNF169, TNRC6B, DENND4A, MDN1, SETX, DENND4C, PHIP, TMEM33, WDR7, ATM, PCF11, CRYBG3, MYCBP2, CACUL1, LONP2, RP11-454F8.2, MON2, DOP1A, ZNF510, BRAF, CHD6, PIK3R4,
RTTN, TRIP12, PHF3, NHLRC2, RP11-274B21.1, ZNF573, NPAT, RC3H1, TRIP11, USP9X, BRD10, TRPM7, AC003989.4, THADA, PTPN14, NF1, ZFX, HMBOX1, SLC60A2, KDM5A, SYNE1, ERBIN, PCNX1, MTR, USP32,
ATR, VPS13D, ZNF264, CEP85L, UBR1, POLK, INO80D, SMG1P5, ITPR2, ZNF292, AHCTF1, RIF1, CENPC, TOR1AIP2, SENP5, ROCK2, ZBTB37, PCDHGB8P, UBN2, ZNF638, ZC3H11A, SBNO1, NBAS, DICER1, ANKRD36,
TULP4, BPTF, TASOR2, KDM4C, TNKS, ATRX, SENP6, MKRN5P, BTBD7, BAZ2B, KCNRG, NOL9, TAS2R30, KAT6A, GIGYF2, ZNF398, SMAD4, BLTP3B, VPS13A, PCDHGA8, SNX13, NRIP1, HECTD1, PTAR1, RP11-687F6.4,
PCNX4, N4BP2L2, MEGF11, ZNF800, NUFIP2, ARFGEF2, BMP2KL, ANKRD12, MAP4K3, AC092881.1, RALGAPA1P1, WAPL, APLF, TMEM14EP, PRELID1P3, TCP11L2, RP11-508N12.3, DIAPH2, TAF1, RRP8, AGO3, ZNF772, LCOR, AFG2A, FBXL4,
PCDHGB9P, SPATA31G1, SCAF11, MDM4, IKZF2, LNPK, SMG1P1, NAA25, ZNF543, MIGA1, PIK3C3, MAP3K4, HEATR5B, RB1CC1, PHB1P12, VPS13B, PURA, NCOA2, TAS2R31, AL109923.1, SACS, CREBRF, RP11-479F13.1, ARHGAP5, ZBTB11,
ZNF283, NR2C2, RELCH, PIK3CA, NR3C1, ANKRD36C, ANKAR, RORA, DYRK1A, PRH2, RIMKLBP2, UBR2, LATS1, RLIM, ADAM20, DDX6, STAG1, KRT18P31, UTRN, FGD4, ZNF808, RBM12B, RP11-214J9.1, PALS2, ZNF507,
FBXL20, TET2, RAB3GAP2, AP1G1, MFSD1P1, ZNF780B, CDC42BPA, RP11-17E4.1, ATF7IP, DMD, VTI1A, HCFC2, PCDHGA9, ZNF587B, ATXN7, AC121251.1, NCOR1, CCDC66, RP11-397P13.6, DDX10P1, KANSL1L, RIC1, PIAS2, CEP97, PCM1,
TSPYL6, FANCM, RELL1, ZFP30, VPS8, ZNF721, XIAP, AC096949.1, SMG1, SMG1P4, LMBRD2, LRIG2, ZNF91, LIN7C, ZNF652, FTH1P24, SLC10A1, RNF19A, TOGARAM1, ZNF141, ATP8A2P2, NEK4, HYCC2, SRMP2, ANO6
